Organism: Rattus norvegicus
Source: miEAA, Cellular miRNAome Highly expressed mature

microRNAs (9):
rno-let-7c-5p, rno-let-7f-5p, rno-miR-127-3p, rno-miR-181a-5p, rno-miR-21-5p, rno-miR-22-3p, rno-miR-27a-3p, rno-miR-92a-3p, rno-miR-99b-5p

microRNA set: Highly expressed in Amniotic epithelial cell
